Organism: Homo sapiens
Source: ChEA3 tissue library, all tissues
Content: genes co-expressed with the factor in samples of this tissue

Co-expressed genes (300):
ELAVL3, RTN4R, AUTS2, SERTAD4, ELAVL4, NCAM1, GCSHP3, RPS20P35, MAP6, BASP1, TRAPPC13P1, KRT18P48, RPL36AP40, SLC32A1, STMN2, GPC2, FNDC5, GDAP1L1, TUBA1A, KIF5C, PRIM1, GAP43, EN1, NR4A2, UNCX,
RP13-140E4.1, TSPYL3, NDN, NHLH1, PBX3, LMX1A, NHLH2, DPYSL3, DNER, NSG2, MAP2, PHF21B, PITX3, MAPT, TUBB2B, SEPTIN3, DCLK1, RUFY3, RUNX1T1, SBK1, CNTN2, ZFTA, MYT1, KIDINS220, SKOR2,
SAT2, THSD7A, GRIN3A, TMEFF1, CELF4, EBF2, CRMP1, KIF1B, UBE2QL1, KIAA0408, CASD1, PBX1, GNG3, MAP1B, PKIA, SEZ6L2, EN2, ELAVL2, TENM2, C14orf132, KIAA1549, CACNA2D1, GPM6A, INA, CTNNA2,
RBM43P1, CHRNA4, LHX5, CSTPP1, COX7BP1, NKAIN1, ATCAY, INSM1, AJAP1, STMN4, SLIT1, RBFOX2, TMEM178A, FIMP1, TMSB10, AFDN, TAGLN3, NOVA1, APC2, CAMTA1, VANGL2, RP11-301M17.1, LRCH2, ERC2, OLIG3,
CTD-3066C23.1, TMEM163, CELF3, PGM2L1, CELF5, XKR4, LINGO1, TRIM67, CDK5R1, H3-3A, DBF4P1, GPR173, MSANTD3-TMEFF1, ZNF385D, MEX3B, DMRTA2, MARCKSL1, LRRC55, CTNND2, ASPHD1, ANKRD13B, SRRM3, RP11-283C24.2, DPYSL4, GTF2IP1,
SCRT1, EBF1, STMN3, NREP, BRSK2, NAV1, GRIK2, MEX3A, ZNF423, MAB21L1, NR2F1, NSG1, KLC1, RP3-403A15.5, PEG10, BARHL2, KLHL29, NICOL1, TUBAP2, STOX2, DPYSL5, ZFHX4, HSP90AA2P, NACAD, TCAF1,
DCLK2, ZSCAN21, ENOX1, NKAIN4, NTRK3, ACTL6B, NMNAT2, ENO1P2, SCN3A, GLRA2, SRRM4, NFASC, SOBP, FRMD4A, MAP4K4, FAXC, ZNF536, DNAAF9, MANEAL, CHRNA3, SRGAP3, SNN, FBLL1, DCHS1, FOXP2,
ZBTB46, HCN3, ASIC1, GFRA1, SPIRE1, LHFPL4, PCBP4, DTX3, JPT1, CDKN1C, GRIN2D, SMIM45, CDON, CSRNP3, MAGED4B, DACH1, PAK5, ZNF618, CACNG7, TRIB2, ANK3, ZIC1, TAC3, CASK, DYNLL2,
CCNI, CNTFR, POU3F2, KIF21A, POU4F1, TMEM178B, CHL1, TMEM200C, CELSR3, SEMA6C, PCDHGB6, IGFBPL1, UCHL1, TPSG1, MTND1P15, PAK3, RGMB, LSAMP, PSD2, ANO8, DDAH2, PTPN5, DYNC1LI2, ITSN1, MTMR9,
ZMIZ1, RPSAP36, PCDHB14, ONECUT2, SIX2, RP11-325O24.5, ANK2, RTN4, DCX, ARL10, ZNF428, CEP290, FAM171A2, DRAXIN, KIF21B, ZC2HC1A, TUBB3, RAB3C, TTBK1, EPHB2, CAMK2N2, RP11-39E3.5, NLGN2, SLC17A6, IGLON5,
TMEM200B, AC011380.8, NRN1, SCRT2, TUBB4BP3, PPP1R1A, GRIA1, SLC4A1APP1, PPFIA2, TCEAL4, PTPRO, PPM1L, ODCP, NEXMIF, NUFIP1P1, ZNF25, ST8SIA2, ATP5MC1P7, NNAT, RP11-382A20.3, AGPAT4, AMIGO1, ENC1, SCHIP1, L1CAM,
GDI1, GAL3ST4, NGRN, KLHL35, KCNAB1, TUBB2A, RPL7P54, NTM, THSD7B, SLC35E2B, ADGRL3, NEFM, EPC2, DYNC1I2, KIF3A, FSD1L, CSNK1E, RTL8C, SKIDA1, KALRN, ZFP64, FAM219A, FZD3, TSHZ2, GPRIN1

Transcription factor: EBF3 (EBF transcription factor 3)
